# Enterocytes

Organism: Homo sapiens
Source: miEAA, miRWalk Organs mature

microRNAs (3):
hsa-miR-510-5p, hsa-miR-626, hsa-miR-7-5p
